Organism: Saccharomyces cerevisiae S288C
Source: Gene Ontology annotations
Aspect: molecular function
Evidence codes: IBA biological aspect of ancestor; IEA electronic annotation

Genes annotated directly (2):
- MUD2 (Mud2p): enables, IBA
- SLU7 (mRNA splicing protein SLU7): enables, IEA

GO term: pre-mRNA 3'-splice site binding
Binding to a pre-mRNA 3' splice site sequence.
Identifier: GO:0030628
Synonyms: pre-mRNA 3' splice site binding
Parent terms: is a pre-mRNA binding
